microRNA set: GO0038036 sphingosine 1 phosphate receptor activity
Species: Mus musculus
Database: miEAA, miRWalk GO mature

microRNAs (1):
- mmu-miR-181a-5p
